peptidase inhibitor activity
Bos taurus, Gene Ontology annotations

Binds to and stops, prevents or reduces the activity of a peptidase, any enzyme that catalyzes the hydrolysis peptide bonds.

Identifier: GO:0030414
Parent terms: is a enzyme inhibitor activity; is a peptidase regulator activity
Child terms with annotated genes: endopeptidase inhibitor activity (195); peptidyl-dipeptidase inhibitor activity (1)
Aspect: molecular function
Evidence codes: IEA electronic annotation; ISS sequence or structural similarity

Genes annotated directly (1):
- RENBP (renin binding protein): enables, ISS

Genes annotated directly: enables, IEA (31):
A0A3Q1LTY4, A0A3Q1M4H9, A0AAA9TZ89, A2ML1, ANOS1, G3MX02, LOC100296618, LOC100848100, LOC512548, PARK7, PI3, SLPI, SPINK1, SPINLW1, SSPO, TFPI, TFPI2, TIMP1, TIMP2, UMODL1, WFDC1, WFDC10A, WFDC10B, WFDC15B, WFDC18,
WFDC2, WFDC3, WFDC5, WFDC8, WFIKKN1, WFIKKN2

Further genes annotated to more specific terms (174):
A0A3Q1N535, A0AAA9S9L5, A0AAA9SJZ3, A0AAA9TXI6, A2M, AGRN, AGT, AHSG, AMBP, APLP2, APP, BIRC6, C3, C4A, C4B, C5, C6, CAST, CD109, CFI, COL28A1, COL6A3, COL7A1, CPAMD8, CRB2,
CRIM1, CSN2, CST11, CST13, CST3, CST6, CST8, CSTA, CSTL1, E1BB19, F1MNL7, FETUB, FST, FSTL3, FSTL4, FSTL5, G3MYU8, GAPDH, GPC3, HRG, HTRA3, IGFBP7, IGFBPL1, ITIH1, ITIH2,
ITIH3, ITIH4, ITIH5, KAZALD1, KNG1, LOC100296105, LOC100337223, LOC101907579, LOC107131803, LOC112441507, LOC112442231, LOC112445470, LOC132342099, LOC132342103, LOC281376, LOC404051, LOC404061, LOC404103, LOC505033, LOC511695, LOC512805, LOC514170, LOC519132, LOC522479, LOC528040,
LOC617396, LOC617402, LOC617406, LOC618737, LOC777593, LOC786410, LTF, LXN, MANSC4, MARCOL, MGC133636, MIMS1, NAIP, NGF, OVOS2, P00974, P00975, P00976, P35478, PAPLN, PCSK1N, PSMF1, PTI, PTTG1, PZP2,
RARRES1, RECK, SERPINA1, SERPINA10, SERPINA11, SERPINA12, SERPINA14, SERPINA3, SERPINA3-1, SERPINA3-2, SERPINA3-3, SERPINA3-6, SERPINA3-7, SERPINA3-8, SERPINA5, SERPINA6, SERPINA7, SERPINB1, SERPINB10, SERPINB12, SERPINB2, SERPINB4, SERPINB5, SERPINB6, SERPINB7,
SERPINB8, SERPINB9, SERPINC1, SERPIND1, SERPINE1, SERPINE2, SERPINE3, SERPINF1, SERPINF2, SERPING1, SERPINH1, SERPINI1, SERPINI2, SLCO1A2, SLCO1B2, SLCO1C1, SLCO2A1, SLCO2B1, SLCO3A1, SLCO4A1, SLCO4C1, SLCO5A1, SLCO6A1, SMOC1, SMOC2,
SNCA, SORL1, SPARCL1, SPINK13, SPINK2B, SPINK4, SPINK5, SPINK6, SPINK7, SPINK8, SPINK9, SPINT1, SPINT2, SPINT3, SPINT4, SPOCK1, SPOCK2, THBS1, TIMP3, TIMP4, TKDP1, TKDP2, TMEFF1, UCHL5
